fatty acid transmembrane transporter activity
Mus musculus, Gene Ontology annotations

Enables the transfer of fatty acids from one side of a membrane to the other. Fatty acids are aliphatic monocarboxylic acids liberated from naturally occurring fats and oils by hydrolysis.

Identifier: GO:0015245
Synonyms: fatty acyl transporter activity
Parent terms: is a monocarboxylic acid transmembrane transporter activity; is a lipid transmembrane transporter activity
Child terms with annotated genes: long-chain fatty acid transmembrane transporter activity (19); short-chain fatty acid transmembrane transporter activity (8)
Aspect: molecular function
Evidence codes: IBA biological aspect of ancestor; IDA direct assay; IGI genetic interaction; IMP mutant phenotype

Genes annotated directly (5):
- Mfsd2a (MFSD2 lysolipid transporter A, lysophospholipid): enables, IDA (part of fatty acid transport; has input docosahexaenoic acid; occurs in brain) PMID:24828044; IBA
- Slc27a1 (solute carrier family 27 (fatty acid transporter), member 1): enables, IDA PMID:12533547; IGI with SGD:S000000245 PMID:18258213; IGI with SGD:S000005844 PMID:18258213; IDA PMID:7954810; 1 more
- Slc27a2 (solute carrier family 27 (fatty acid transporter), member 2): enables, IDA PMID:9671728
- Slc27a5 (solute carrier family 27 (fatty acid transporter), member 5): enables, IDA PMID:9671728
- Slc43a3 (solute carrier family 43, member 3): enables, IMP PMID:32217606

Further genes annotated to more specific terms (22):
Abcc1, Abcd1, Abcd2, Abcd3, Abcd4, Cd36, Fabp1, Fabp2, Fabp3, Fabp4, Fabp5, Slc22a19, Slc22a26, Slc22a27, Slc22a28, Slc22a29, Slc22a30, Slc27a4, Slc27a6, Slc2a1, Slc5a8, Ucp2
